# adult respiratory distress syndrome

Organism: Danio rerio
Source: Alliance of Genome Resources disease annotations
Evidence codes: IEA electronic annotation

A respiratory failure that results from diffuse injury to the endothelium of the lung (as in sepsis, chest trauma, massive blood transfusion, aspiration of the gastric contents, or pneumonia) and is characterized by pulmonary edema with an abnormally high amount of protein in the edematous fluid and by difficult rapid breathing and hypoxemia.

Associated genes (64):
- zgc:113828 (zgc:113828): marker via orthology, IEA based on SERPINA3 (Hsa) | implicated via orthology, IEA based on Serpina3n (Rno)
- si:ch211-186e20.7 (si:ch211-186e20.7): implicated via orthology, IEA based on Serpina3n (Rno) | marker via orthology, IEA based on SERPINA3 (Hsa)
- hbba2 (hemoglobin, beta adult 2): implicated via orthology, IEA based on HBB (Hsa)
- c3a.2 (complement C3a, tandem duplicate 2): marker via orthology, IEA based on C3 (Hsa)
- tnfb (tumor necrosis factor b (TNF superfamily, member 2)): marker via orthology, IEA based on TNF (Hsa) | implicated via orthology, IEA based on LTA (Hsa), TNF (Hsa)
- tnfa (tumor necrosis factor a (TNF superfamily, member 2)): marker via orthology, IEA based on TNF (Hsa) | implicated via orthology, IEA based on LTA (Hsa), TNF (Hsa)
- nppb (natriuretic peptide B): marker via orthology, IEA based on NPPB (Hsa)
- hbl2 (hexose-binding lectin 2): implicated via orthology, IEA based on MBL2 (Hsa)
- hspa4a (heat shock protein family A (Hsp70) member 4a): implicated via orthology, IEA based on Hspa4 (Rno)
- hmox1b (heme oxygenase 1b): implicated via orthology, IEA based on HMOX1 (Hsa)
- mylka (myosin, light chain kinase a): implicated via orthology, IEA based on MYLK (Hsa)
- mbl2 (mannose binding lectin 2): marker via orthology, IEA based on SFTPD (Hsa) | implicated via orthology, IEA based on MBL2 (Hsa)
- c3a.1 (complement C3a, tandem duplicate 1): marker via orthology, IEA based on C3 (Hsa)
- c5ar1 (complement C5a receptor 1): implicated via orthology, IEA based on C5ar1 (Rno)
- sftpba (surfactant protein Ba): implicated via orthology, IEA based on SFTPB (Hsa)
- sod2 (superoxide dismutase 2, mitochondrial): marker via orthology, IEA based on Sod2 (Rno)
- hmox1a (heme oxygenase 1a): implicated via orthology, IEA based on HMOX1 (Hsa)
- serpina1l (serine (or cysteine) proteinase inhibitor, clade A (alpha-1 antiproteinase, antitrypsin), member 1, like): marker via orthology, IEA based on SERPINA3 (Hsa)
- il1b (interleukin 1, beta): marker via orthology, IEA based on IL1B (Hsa)
- hspa4b (heat shock protein family A (Hsp70) member 4b): implicated via orthology, IEA based on Hspa4 (Rno)
- lta (lymphotoxin alpha (TNF superfamily, member 1)): implicated via orthology, IEA based on LTA (Hsa)
- tnfrsf1a (tumor necrosis factor receptor superfamily, member 1a): marker via orthology, IEA based on TNFRSF1A (Hsa)
- il1fma (interleukin-1 family member A): implicated via orthology, IEA based on Il1rn (Rno) | marker via orthology, IEA based on IL1RN (Hsa)
- mfn1b (mitofusin 1b): marker via orthology, IEA based on Mfn1 (Rno)
- cxcl8b.1 (C-X-C motif chemokine ligand 8b, tandem duplicate 1): implicated via orthology, IEA based on CXCL8 (Hsa)
- mir223 (microRNA 223): marker via orthology, IEA based on MIR223 (Hsa)
- serpina1 (serpin peptidase inhibitor, clade A (alpha-1 antiproteinase, antitrypsin), member 1): marker via orthology, IEA based on SERPINA3 (Hsa)
- mylkb (myosin light chain kinase b): implicated via orthology, IEA based on MYLK (Hsa)
- sftpbb (surfactant protein Bb): implicated via orthology, IEA based on SFTPB (Hsa)
- zgc:174259 (zgc:174259): marker via orthology, IEA based on SERPINA3 (Hsa) | implicated via orthology, IEA based on Serpina3n (Rno)
- lepa (leptin a): implicated via orthology, IEA based on LEP (Hsa)
- f3a (coagulation factor III, tissue factor a): marker via orthology, IEA based on F3 (Hsa)
- ambp (alpha-1-microglobulin/bikunin precursor): implicated via orthology, IEA based on AMBP (Hsa)
- c3b.1 (complement C3b, tandem duplicate 1): marker via orthology, IEA based on C3 (Hsa)
- c3a.4 (complement C3a, tandem duplicate 4): marker via orthology, IEA based on C3 (Hsa)
- plaub (plasminogen activator, urokinase b): implicated via orthology, IEA based on PLAU (Hsa)
- hbl4 (hexose-binding lectin 4): implicated via orthology, IEA based on MBL2 (Hsa)
- psmb9a (proteasome 20S subunit beta 9a): marker via orthology, IEA based on PSMB9 (Hsa)
- psmb9b (proteasome 20S subunit beta 9b): marker via orthology, IEA based on PSMB9 (Hsa)
- c3b.2 (complement C3b, tandem duplicate 2): marker via orthology, IEA based on C3 (Hsa)
- mfn1a (mitofusin 1a): marker via orthology, IEA based on Mfn1 (Rno)
- thbd (thrombomodulin): marker via orthology, IEA based on Thbd (Rno)
- lepb (leptin b): implicated via orthology, IEA based on LEP (Hsa)
- ramp2 (receptor (G protein-coupled) activity modifying protein 2): marker via orthology, IEA based on Ramp2 (Rno)
- cxcl8a (C-X-C motif chemokine ligand 8a): implicated via orthology, IEA based on CXCL8 (Hsa)
- plaua (plasminogen activator, urokinase a): implicated via orthology, IEA based on PLAU (Hsa)
- il10 (interleukin 10): marker via orthology, IEA based on Il10 (Rno)
- serpine1 (serpin peptidase inhibitor, clade E (nexin, plasminogen activator inhibitor type 1), member 1): marker via orthology, IEA based on SERPINE1 (Hsa)
- edn1 (endothelin 1): marker via orthology, IEA based on EDN1 (Hsa), Edn1 (Rno) | implicated via orthology, IEA based on Edn1 (Rno)
- gc (GC vitamin D binding protein): marker via orthology, IEA based on GC (Hsa)
- c3a.3 (complement C3a, tandem duplicate 3): marker via orthology, IEA based on C3 (Hsa)
- zgc:174260 (zgc:174260): implicated via orthology, IEA based on Serpina3n (Rno) | marker via orthology, IEA based on SERPINA3 (Hsa)
- f3b (coagulation factor III, tissue factor b): marker via orthology, IEA based on F3 (Hsa)
- c5 (complement C5): marker via orthology, IEA based on C5 (Hsa)
- tbxa2r (thromboxane A2 receptor): implicated via orthology, IEA based on Tbxa2r (Rno)
- icam3 (intercellular adhesion molecule 3): marker via orthology, IEA based on ICAM1 (Hsa)
- cxcl8b.3 (C-X-C motif chemokine ligand 8b, tandem duplicate 3): marker via orthology, IEA based on PPBP (Hsa) | implicated via orthology, IEA based on CXCL8 (Hsa)
- hbl1 (hexose-binding lectin 1): implicated via orthology, IEA based on MBL2 (Hsa)
- tnfrsf1b (tumor necrosis factor receptor superfamily, member 1B): implicated via orthology, IEA based on TNFRSF1B (Hsa)
- ripk3 (receptor-interacting serine-threonine kinase 3): marker via orthology, IEA based on RIPK3 (Hsa)
- c3a.6 (complement C3a, tandem duplicate 6): marker via orthology, IEA based on C3 (Hsa)
- mmp9 (matrix metallopeptidase 9): marker via orthology, IEA based on MMP9 (Hsa)
- serpina7 (serpin peptidase inhibitor, clade A (alpha-1 antiproteinase, antitrypsin), member 7): implicated via orthology, IEA based on Serpina3n (Rno) | marker via orthology, IEA based on SERPINA3 (Hsa)
- il15 (interleukin 15): marker via orthology, IEA based on IL15 (Hsa)

Identifier: DOID:11394
Synonyms: Acute Respiratory Distress Syndrome; adult RDS; ARDS; ARDSs, Human; Human ARDS; non-cardiogenic pulmonary edema
Parent terms: is a respiratory failure; is a syndrome
